diabetic neuropathy
Homo sapiens, Alliance of Genome Resources disease annotations

Peripheral, autonomic, and cranial nerve disorders that are associated with DIABETES MELLITUS. These conditions usually result from diabetic microvascular injury involving small blood vessels that supply nerves (VASA NERVORUM). Relatively common conditions which may be associated with diabetic neuropathy include third nerve palsy (see OCULOMOTOR NERVE DISEASES); MONONEUROPATHY; mononeuropathy multiplex; diabetic amyotrophy; a painful POLYNEUROPATHY; autonomic neuropathy; and thoracoabdominal neuropathy. (From Adams et al., Principles of Neurology, 6th ed, p1325)

Identifier: DOID:9743
Synonyms: asymmetric diabetic proximal motor neuropathy; diabetic amyotrophies; Diabetic Amyotrophy; diabetic asymmetric polyneuropathies; Diabetic Asymmetric Polyneuropathy; diabetic mononeuropathies
Parent terms: is a peripheral nervous system disease; is a neuropathy; is a Diabetes Complications
Child terms with annotated genes: diabetic autonomic neuropathy (1); diabetic polyneuropathy (1)
Evidence codes: IAGP association of genotype and phenotype; IDA direct assay; IEA electronic annotation; IEP expression pattern; IMP mutant phenotype

Associated genes (67):
- FGF2 (fibroblast growth factor 2): implicated, IDA PMID:16644707
- EPO (erythropoietin): implicated, IMP PMID:19244253
- H19 (H19 imprinted maternally expressed transcript): marker, IEP PMID:33174326
- UCP2 (uncoupling protein 2): implicated, IAGP PMID:16373902
- CCL5 (C-C motif chemokine ligand 5): marker, IEP PMID:19276232
- TRPV1 (transient receptor potential cation channel subfamily V member 1): marker via orthology, IEA based on Trpv1 (Rno)
- TGFB2 (transforming growth factor beta 2): marker via orthology, IEA based on Tgfb2 (Rno)
- PLAT (plasminogen activator, tissue type): marker, IEP PMID:17636064 | implicated, IDA PMID:17275886
- MBL2 (mannose binding lectin 2): marker, IEP PMID:19997692
- HGF (hepatocyte growth factor): implicated, IMP PMID:15734864
- NGFR (nerve growth factor receptor): marker via orthology, IEA based on Ngfr (Rno)
- HHIP (hedgehog interacting protein): marker via orthology, IEA based on Hhip (Rno)
- TNF (tumor necrosis factor): marker via orthology, IEA based on Tnf (Rno)
- MBP (myelin basic protein): marker via orthology, IEA based on Mbp (Rno)
- AGER (advanced glycosylation end-product specific receptor): marker, IEP PMID:21941211
- MAPK14 (mitogen-activated protein kinase 14): implicated via orthology, IEA based on Mapk14 (Rno)
- PGF (placental growth factor): implicated, IMP PMID:21056561
- PTGS2 (prostaglandin-endoperoxide synthase 2): implicated via orthology, IEA based on Ptgs2 (Rno)
- IGF1R (insulin like growth factor 1 receptor): implicated via orthology, IEA based on InR (Dme)
- BAD (BCL2 associated agonist of cell death): implicated via orthology, IEA based on Bad (Rno)
- INSR (insulin receptor): implicated via orthology, IEA based on InR (Dme), Insr (Rno)
- TGFB3 (transforming growth factor beta 3): marker via orthology, IEA based on Tgfb3 (Rno)
- HIF1A (hypoxia inducible factor 1 subunit alpha): marker, IEP PMID:34293021
- SORD (sorbitol dehydrogenase): implicated via orthology, IEA based on Sord (Rno)
- MIR499A (microRNA 499a): implicated, IAGP PMID:29108839
- TRPA1 (transient receptor potential cation channel subfamily A member 1): implicated via orthology, IEA based on Trpa1 (Rno)
- FTO (FTO alpha-ketoglutarate dependent dioxygenase): implicated, IAGP PMID:29154870
- MIR210 (microRNA 210): marker, IEP PMID:34293021
- VEGFA (vascular endothelial growth factor A): implicated, IDA PMID:26201024
- MPZ (myelin protein zero): marker via orthology, IEA based on Mpz (Rno)
- NGF (nerve growth factor): marker via orthology, IEA based on Ngf (Rno)
- IGF1 (insulin like growth factor 1): marker, IEP PMID:17194636; IEP PMID:10727985 | implicated via orthology, IEA based on Igf1 (Rno)
- CASP3 (caspase 3): marker via orthology, IEA based on Casp3 (Rno)
- IL15 (interleukin 15): marker, IEP PMID:17014667
- BECN1 (beclin 1): marker via orthology, IEA based on Becn1 (Rno)
- GGT1 (gamma-glutamyltransferase 1): marker, IEP PMID:11311965
- TGFB1 (transforming growth factor beta 1): marker via orthology, IEA based on Tgfb1 (Rno)
- UCP3 (uncoupling protein 3): implicated, IAGP PMID:16373902
- NTRK1 (neurotrophic receptor tyrosine kinase 1): marker via orthology, IEA based on Ntrk1 (Rno)
- NOTCH1 (notch receptor 1): marker, IEP PMID:30886104
- MMP9 (matrix metallopeptidase 9): marker, IEP PMID:22688339
- ALDH2 (aldehyde dehydrogenase 2 family member): implicated, IAGP PMID:15318096
- GJA1 (gap junction protein alpha 1): marker, IEP PMID:22455314
- BDNF (brain derived neurotrophic factor): implicated via orthology, IEA based on Bdnf (Rno)
- AKR1B1 (aldo-keto reductase family 1 member B): implicated via orthology, IEA based on Akr1b1 (Rno) | implicated, IAGP PMID:9489533
- CD63 (CD63 molecule): marker, IEP PMID:10547212
- F7 (coagulation factor VII): marker, IEP PMID:10468085
- CRP (C-reactive protein): marker, IEP PMID:22712631
- ADIPOQ (adiponectin, C1Q and collagen domain containing): marker, IEP PMID:20836881
- TLR4 (toll like receptor 4): implicated via orthology, IEA based on Tlr4 (Rno) | implicated, IAGP PMID:14693986; IAGP PMID:23936790
- RETN (resistin): marker, IEP PMID:17919381
- VCAM1 (vascular cell adhesion molecule 1): marker, IEP PMID:19414982
- NTRK2 (neurotrophic receptor tyrosine kinase 2): marker via orthology, IEA based on Ntrk2 (Rno)
- ITGAM (integrin subunit alpha M): marker, IEP PMID:37087778
- IFNG (interferon gamma): implicated, IAGP PMID:19608431
- LRRK2 (leucine rich repeat kinase 2): marker via orthology, IEA based on Lrrk2 (Rno)
- ADRA2B (adrenoceptor alpha 2B): implicated, IAGP PMID:17516297
- BDKRB1 (bradykinin receptor B1): implicated via orthology, IEA based on Bdkrb1 (Rno)
- IL1B (interleukin 1 beta): marker via orthology, IEA based on Il1b (Rno)
- CNR1 (cannabinoid receptor 1): implicated via orthology, IEA based on Cnr1 (Rno)
- GHRL (ghrelin and obestatin prepropeptide): implicated, IMP PMID:19733151
- INSRR (insulin receptor related receptor): implicated via orthology, IEA based on InR (Dme)
- SIGMAR1 (sigma receptor chaperone 1): marker via orthology, IEA based on Sigmar1 (Rno)
- NRG1 (neuregulin 1): marker via orthology, IEA based on Nrg1 (Rno)
- PTX3 (pentraxin 3): marker, IEP PMID:30767386
- HSPA1B (heat shock protein family A (Hsp70) member 1B): implicated, IAGP PMID:19731315
- SREBF1 (sterol regulatory element binding transcription factor 1): marker via orthology, IEA based on Srebf1 (Rno)
